# beta-tubulin binding (GO:0048487)

Organism: Homo sapiens
Source: miEAA, GO Annotations indirect mature

microRNAs (716):
hsa-let-7a-2-3p, hsa-let-7a-5p, hsa-let-7b-5p, hsa-let-7c-3p, hsa-let-7c-5p, hsa-let-7d-5p, hsa-let-7e-5p, hsa-let-7f-2-3p, hsa-let-7f-5p, hsa-let-7g-3p, hsa-let-7g-5p, hsa-let-7i-5p, hsa-miR-1-3p, hsa-miR-103a-3p, hsa-miR-106a-5p, hsa-miR-106b-5p, hsa-miR-107, hsa-miR-10a-3p, hsa-miR-1183, hsa-miR-1185-1-3p, hsa-miR-1185-2-3p, hsa-miR-1206, hsa-miR-1207-5p, hsa-miR-122-5p, hsa-miR-1228-5p,
hsa-miR-1229-5p, hsa-miR-122b-5p, hsa-miR-1231, hsa-miR-1237-5p, hsa-miR-1238-5p, hsa-miR-124-3p, hsa-miR-124-5p, hsa-miR-1243, hsa-miR-1244, hsa-miR-1246, hsa-miR-1250-3p, hsa-miR-1251-3p, hsa-miR-1252-3p, hsa-miR-1255a, hsa-miR-1255b-5p, hsa-miR-125a-3p, hsa-miR-125b-5p, hsa-miR-1262, hsa-miR-1265, hsa-miR-127-5p, hsa-miR-1270, hsa-miR-1272, hsa-miR-1273h-5p, hsa-miR-1275, hsa-miR-1277-5p,
hsa-miR-1278, hsa-miR-128-3p, hsa-miR-1285-3p, hsa-miR-1285-5p, hsa-miR-1289, hsa-miR-129-5p, hsa-miR-1290, hsa-miR-1293, hsa-miR-1294, hsa-miR-1295b-5p, hsa-miR-1296-3p, hsa-miR-1296-5p, hsa-miR-1299, hsa-miR-1303, hsa-miR-1304-3p, hsa-miR-130a-3p, hsa-miR-130b-3p, hsa-miR-132-3p, hsa-miR-1321, hsa-miR-1323, hsa-miR-133a-3p, hsa-miR-133b, hsa-miR-1343-5p, hsa-miR-135a-5p, hsa-miR-135b-5p,
hsa-miR-136-3p, hsa-miR-138-1-3p, hsa-miR-139-3p, hsa-miR-139-5p, hsa-miR-140-3p, hsa-miR-141-5p, hsa-miR-142-3p, hsa-miR-143-3p, hsa-miR-143-5p, hsa-miR-144-3p, hsa-miR-144-5p, hsa-miR-1468-3p, hsa-miR-146a-5p, hsa-miR-146b-5p, hsa-miR-147a, hsa-miR-148a-3p, hsa-miR-148b-3p, hsa-miR-149-3p, hsa-miR-149-5p, hsa-miR-151a-5p, hsa-miR-152-3p, hsa-miR-153-5p, hsa-miR-155-5p, hsa-miR-1587, hsa-miR-15a-5p,
hsa-miR-15b-5p, hsa-miR-16-1-3p, hsa-miR-16-5p, hsa-miR-17-5p, hsa-miR-181a-2-3p, hsa-miR-1827, hsa-miR-185-5p, hsa-miR-186-5p, hsa-miR-18a-5p, hsa-miR-18b-5p, hsa-miR-1908-5p, hsa-miR-190a-3p, hsa-miR-1912-3p, hsa-miR-1914-5p, hsa-miR-1915-3p, hsa-miR-192-5p, hsa-miR-193b-3p, hsa-miR-193b-5p, hsa-miR-195-5p, hsa-miR-196a-5p, hsa-miR-196b-5p, hsa-miR-197-3p, hsa-miR-197-5p, hsa-miR-19a-3p, hsa-miR-19b-3p,
hsa-miR-202-3p, hsa-miR-204-5p, hsa-miR-208a-5p, hsa-miR-208b-5p, hsa-miR-20a-5p, hsa-miR-20b-5p, hsa-miR-21-5p, hsa-miR-211-5p, hsa-miR-212-3p, hsa-miR-214-3p, hsa-miR-214-5p, hsa-miR-215-3p, hsa-miR-215-5p, hsa-miR-216a-3p, hsa-miR-219b-3p, hsa-miR-22-3p, hsa-miR-221-3p, hsa-miR-223-3p, hsa-miR-223-5p, hsa-miR-2276-3p, hsa-miR-2278, hsa-miR-2355-5p, hsa-miR-2392, hsa-miR-23a-3p, hsa-miR-24-1-5p,
hsa-miR-24-2-5p, hsa-miR-24-3p, hsa-miR-2467-5p, hsa-miR-25-3p, hsa-miR-26a-1-3p, hsa-miR-26a-2-3p, hsa-miR-26b-5p, hsa-miR-27a-3p, hsa-miR-27b-3p, hsa-miR-27b-5p, hsa-miR-2861, hsa-miR-2909, hsa-miR-296-3p, hsa-miR-296-5p, hsa-miR-297, hsa-miR-29b-2-5p, hsa-miR-301a-3p, hsa-miR-301b-3p, hsa-miR-302a-3p, hsa-miR-302a-5p, hsa-miR-302b-3p, hsa-miR-302c-3p, hsa-miR-302c-5p, hsa-miR-302d-3p, hsa-miR-302e,
hsa-miR-302f, hsa-miR-30a-5p, hsa-miR-30b-3p, hsa-miR-30b-5p, hsa-miR-30c-1-3p, hsa-miR-30c-2-3p, hsa-miR-30c-5p, hsa-miR-30d-5p, hsa-miR-30e-5p, hsa-miR-3119, hsa-miR-3120-3p, hsa-miR-3120-5p, hsa-miR-3130-5p, hsa-miR-3132, hsa-miR-3133, hsa-miR-3135b, hsa-miR-3137, hsa-miR-3140-5p, hsa-miR-3145-3p, hsa-miR-3148, hsa-miR-3153, hsa-miR-3155a, hsa-miR-3155b, hsa-miR-3157-5p, hsa-miR-3162-3p,
hsa-miR-3163, hsa-miR-3164, hsa-miR-3165, hsa-miR-3167, hsa-miR-3175, hsa-miR-3177-5p, hsa-miR-3184-5p, hsa-miR-3187-5p, hsa-miR-3190-3p, hsa-miR-3192-5p, hsa-miR-32-3p, hsa-miR-32-5p, hsa-miR-3202, hsa-miR-324-3p, hsa-miR-324-5p, hsa-miR-326, hsa-miR-328-5p, hsa-miR-329-3p, hsa-miR-330-3p, hsa-miR-330-5p, hsa-miR-331-3p, hsa-miR-335-3p, hsa-miR-335-5p, hsa-miR-339-5p, hsa-miR-340-5p,
hsa-miR-342-3p, hsa-miR-3609, hsa-miR-361-3p, hsa-miR-3613-3p, hsa-miR-3613-5p, hsa-miR-3616-5p, hsa-miR-3618, hsa-miR-3619-5p, hsa-miR-362-3p, hsa-miR-3620-5p, hsa-miR-363-3p, hsa-miR-363-5p, hsa-miR-3646, hsa-miR-3651, hsa-miR-3652, hsa-miR-3654, hsa-miR-3657, hsa-miR-3658, hsa-miR-3661, hsa-miR-3662, hsa-miR-3664-5p, hsa-miR-3666, hsa-miR-3667-3p, hsa-miR-367-3p, hsa-miR-3672,
hsa-miR-3677-5p, hsa-miR-3679-3p, hsa-miR-3681-3p, hsa-miR-3689a-3p, hsa-miR-3689b-3p, hsa-miR-3689c, hsa-miR-3689d, hsa-miR-371a-3p, hsa-miR-372-3p, hsa-miR-373-3p, hsa-miR-374a-5p, hsa-miR-374b-3p, hsa-miR-374b-5p, hsa-miR-376c-3p, hsa-miR-377-3p, hsa-miR-378a-3p, hsa-miR-378a-5p, hsa-miR-378b, hsa-miR-378c, hsa-miR-378d, hsa-miR-378e, hsa-miR-378f, hsa-miR-378g, hsa-miR-378h, hsa-miR-378i,
hsa-miR-382-3p, hsa-miR-382-5p, hsa-miR-383-5p, hsa-miR-3908, hsa-miR-3929, hsa-miR-3934-5p, hsa-miR-3937, hsa-miR-3941, hsa-miR-409-5p, hsa-miR-411-5p, hsa-miR-421, hsa-miR-422a, hsa-miR-423-3p, hsa-miR-423-5p, hsa-miR-424-5p, hsa-miR-425-5p, hsa-miR-4252, hsa-miR-4284, hsa-miR-4286, hsa-miR-4287, hsa-miR-4291, hsa-miR-4292, hsa-miR-4293, hsa-miR-4294, hsa-miR-4295,
hsa-miR-4300, hsa-miR-4305, hsa-miR-4306, hsa-miR-4308, hsa-miR-4310, hsa-miR-4316, hsa-miR-432-5p, hsa-miR-4320, hsa-miR-4325, hsa-miR-4424, hsa-miR-4426, hsa-miR-4427, hsa-miR-4429, hsa-miR-4430, hsa-miR-4447, hsa-miR-4455, hsa-miR-4458, hsa-miR-4468, hsa-miR-4469, hsa-miR-4472, hsa-miR-4475, hsa-miR-4476, hsa-miR-4477a, hsa-miR-4477b, hsa-miR-4478,
hsa-miR-4481, hsa-miR-4482-5p, hsa-miR-4483, hsa-miR-4484, hsa-miR-4486, hsa-miR-4488, hsa-miR-4492, hsa-miR-4494, hsa-miR-4498, hsa-miR-4499, hsa-miR-4500, hsa-miR-4503, hsa-miR-4505, hsa-miR-4511, hsa-miR-4512, hsa-miR-4513, hsa-miR-4519, hsa-miR-4524a-3p, hsa-miR-4524a-5p, hsa-miR-4524b-5p, hsa-miR-4525, hsa-miR-4531, hsa-miR-4533, hsa-miR-454-3p, hsa-miR-455-3p,
hsa-miR-4633-5p, hsa-miR-4638-5p, hsa-miR-4643, hsa-miR-4644, hsa-miR-4647, hsa-miR-4649-3p, hsa-miR-4652-3p, hsa-miR-4656, hsa-miR-466, hsa-miR-4661-3p, hsa-miR-4662a-5p, hsa-miR-4662b, hsa-miR-4665-5p, hsa-miR-4668-3p, hsa-miR-4668-5p, hsa-miR-4669, hsa-miR-4675, hsa-miR-4677-3p, hsa-miR-4679, hsa-miR-4680-3p, hsa-miR-4684-5p, hsa-miR-4685-3p, hsa-miR-4694-5p, hsa-miR-4695-3p, hsa-miR-4697-3p,
hsa-miR-4697-5p, hsa-miR-4698, hsa-miR-4700-3p, hsa-miR-4701-3p, hsa-miR-4701-5p, hsa-miR-4706, hsa-miR-4713-5p, hsa-miR-4714-5p, hsa-miR-4720-3p, hsa-miR-4722-5p, hsa-miR-4723-5p, hsa-miR-4726-3p, hsa-miR-4728-5p, hsa-miR-4731-5p, hsa-miR-4735-3p, hsa-miR-4739, hsa-miR-4741, hsa-miR-4743-3p, hsa-miR-4745-5p, hsa-miR-4749-5p, hsa-miR-4753-3p, hsa-miR-4755-5p, hsa-miR-4756-5p, hsa-miR-4758-5p, hsa-miR-4760-5p,
hsa-miR-4762-5p, hsa-miR-4763-5p, hsa-miR-4768-3p, hsa-miR-4772-3p, hsa-miR-4772-5p, hsa-miR-4773, hsa-miR-4775, hsa-miR-4777-5p, hsa-miR-4789-3p, hsa-miR-4793-5p, hsa-miR-4795-3p, hsa-miR-4795-5p, hsa-miR-4797-5p, hsa-miR-4804-3p, hsa-miR-483-5p, hsa-miR-484, hsa-miR-485-5p, hsa-miR-490-3p, hsa-miR-490-5p, hsa-miR-493-5p, hsa-miR-497-5p, hsa-miR-5001-3p, hsa-miR-5001-5p, hsa-miR-5006-3p, hsa-miR-500b-3p,
hsa-miR-501-5p, hsa-miR-5010-5p, hsa-miR-5011-5p, hsa-miR-503-5p, hsa-miR-504-3p, hsa-miR-505-3p, hsa-miR-5089-5p, hsa-miR-511-3p, hsa-miR-512-3p, hsa-miR-513c-5p, hsa-miR-514a-5p, hsa-miR-514b-5p, hsa-miR-5187-3p, hsa-miR-5189-5p, hsa-miR-518a-5p, hsa-miR-518d-5p, hsa-miR-518e-5p, hsa-miR-518f-3p, hsa-miR-518f-5p, hsa-miR-5196-3p, hsa-miR-519a-3p, hsa-miR-519a-5p, hsa-miR-519b-3p, hsa-miR-519b-5p, hsa-miR-519c-3p,
hsa-miR-519c-5p, hsa-miR-519d-3p, hsa-miR-520a-3p, hsa-miR-520a-5p, hsa-miR-520b-3p, hsa-miR-520c-3p, hsa-miR-520c-5p, hsa-miR-520d-3p, hsa-miR-520d-5p, hsa-miR-520e-3p, hsa-miR-520g-3p, hsa-miR-520h, hsa-miR-522-5p, hsa-miR-523-5p, hsa-miR-524-5p, hsa-miR-525-5p, hsa-miR-526a-5p, hsa-miR-526b-3p, hsa-miR-526b-5p, hsa-miR-527, hsa-miR-532-5p, hsa-miR-539-5p, hsa-miR-541-3p, hsa-miR-541-5p, hsa-miR-544a,
hsa-miR-545-3p, hsa-miR-548aa, hsa-miR-548ac, hsa-miR-548ah-5p, hsa-miR-548aj-5p, hsa-miR-548ap-3p, hsa-miR-548at-5p, hsa-miR-548aw, hsa-miR-548bb-3p, hsa-miR-548c-3p, hsa-miR-548d-3p, hsa-miR-548e-5p, hsa-miR-548f-5p, hsa-miR-548g-5p, hsa-miR-548h-3p, hsa-miR-548o-3p, hsa-miR-548p, hsa-miR-548t-3p, hsa-miR-548v, hsa-miR-548x-5p, hsa-miR-548z, hsa-miR-549a-3p, hsa-miR-551b-5p, hsa-miR-552-3p, hsa-miR-552-5p,
hsa-miR-556-5p, hsa-miR-5571-5p, hsa-miR-5580-3p, hsa-miR-5585-3p, hsa-miR-5587-5p, hsa-miR-5589-3p, hsa-miR-5589-5p, hsa-miR-5591-5p, hsa-miR-561-3p, hsa-miR-564, hsa-miR-567, hsa-miR-5683, hsa-miR-5687, hsa-miR-5690, hsa-miR-5692b, hsa-miR-5692c, hsa-miR-5693, hsa-miR-5696, hsa-miR-5698, hsa-miR-573, hsa-miR-574-5p, hsa-miR-576-3p, hsa-miR-576-5p, hsa-miR-578, hsa-miR-5787,
hsa-miR-579-3p, hsa-miR-580-5p, hsa-miR-587, hsa-miR-588, hsa-miR-589-5p, hsa-miR-590-3p, hsa-miR-595, hsa-miR-603, hsa-miR-6071, hsa-miR-612, hsa-miR-6124, hsa-miR-6128, hsa-miR-6134, hsa-miR-615-3p, hsa-miR-6165, hsa-miR-619-5p, hsa-miR-620, hsa-miR-622, hsa-miR-623, hsa-miR-625-5p, hsa-miR-627-3p, hsa-miR-629-3p, hsa-miR-631, hsa-miR-637, hsa-miR-640,
hsa-miR-646, hsa-miR-648, hsa-miR-6499-3p, hsa-miR-6501-3p, hsa-miR-6504-3p, hsa-miR-6506-5p, hsa-miR-6507-5p, hsa-miR-651-3p, hsa-miR-6514-3p, hsa-miR-6516-5p, hsa-miR-652-3p, hsa-miR-654-5p, hsa-miR-659-3p, hsa-miR-663a, hsa-miR-664b-3p, hsa-miR-665, hsa-miR-6726-5p, hsa-miR-6731-5p, hsa-miR-6733-3p, hsa-miR-6733-5p, hsa-miR-6734-3p, hsa-miR-6736-3p, hsa-miR-6736-5p, hsa-miR-6738-3p, hsa-miR-6739-5p,
hsa-miR-6741-5p, hsa-miR-6745, hsa-miR-6746-5p, hsa-miR-6747-3p, hsa-miR-6751-5p, hsa-miR-6752-5p, hsa-miR-6756-5p, hsa-miR-6758-3p, hsa-miR-6758-5p, hsa-miR-676-5p, hsa-miR-6764-5p, hsa-miR-6766-5p, hsa-miR-6768-3p, hsa-miR-6769a-5p, hsa-miR-6769b-5p, hsa-miR-6771-5p, hsa-miR-6773-3p, hsa-miR-6777-5p, hsa-miR-6778-3p, hsa-miR-6779-5p, hsa-miR-6780a-5p, hsa-miR-6781-5p, hsa-miR-6785-5p, hsa-miR-6787-3p, hsa-miR-6787-5p,
hsa-miR-6788-5p, hsa-miR-6790-3p, hsa-miR-6791-3p, hsa-miR-6791-5p, hsa-miR-6795-5p, hsa-miR-6798-5p, hsa-miR-6799-5p, hsa-miR-6803-5p, hsa-miR-6807-5p, hsa-miR-6808-5p, hsa-miR-6811-3p, hsa-miR-6813-3p, hsa-miR-6818-5p, hsa-miR-6820-3p, hsa-miR-6821-3p, hsa-miR-6825-5p, hsa-miR-6828-3p, hsa-miR-6828-5p, hsa-miR-6829-3p, hsa-miR-6829-5p, hsa-miR-6832-5p, hsa-miR-6835-5p, hsa-miR-6836-3p, hsa-miR-6837-3p, hsa-miR-6838-5p,
hsa-miR-6840-3p, hsa-miR-6842-5p, hsa-miR-6845-3p, hsa-miR-6851-5p, hsa-miR-6853-3p, hsa-miR-6855-3p, hsa-miR-6856-3p, hsa-miR-6856-5p, hsa-miR-6860, hsa-miR-6864-3p, hsa-miR-6867-3p, hsa-miR-6867-5p, hsa-miR-6870-5p, hsa-miR-6876-5p, hsa-miR-6877-5p, hsa-miR-6878-5p, hsa-miR-6879-3p, hsa-miR-6880-5p, hsa-miR-6883-3p, hsa-miR-6883-5p, hsa-miR-6884-3p, hsa-miR-6884-5p, hsa-miR-6885-3p, hsa-miR-6885-5p, hsa-miR-6887-5p,
hsa-miR-6888-3p, hsa-miR-6888-5p, hsa-miR-6889-5p, hsa-miR-6890-3p, hsa-miR-6892-5p, hsa-miR-6893-5p, hsa-miR-6894-3p, hsa-miR-6895-5p, hsa-miR-7-1-3p, hsa-miR-7-2-3p, hsa-miR-7106-3p, hsa-miR-7106-5p, hsa-miR-7109-5p, hsa-miR-7110-5p, hsa-miR-7111-5p, hsa-miR-7113-3p, hsa-miR-7151-3p, hsa-miR-7153-5p, hsa-miR-7157-5p, hsa-miR-7158-5p, hsa-miR-7159-3p, hsa-miR-7160-3p, hsa-miR-7160-5p, hsa-miR-7162-3p, hsa-miR-761,
hsa-miR-762, hsa-miR-764, hsa-miR-769-5p, hsa-miR-7703, hsa-miR-7704, hsa-miR-7844-5p, hsa-miR-7851-3p, hsa-miR-7856-5p, hsa-miR-7977, hsa-miR-8055, hsa-miR-8061, hsa-miR-8065, hsa-miR-8071, hsa-miR-8077, hsa-miR-8085, hsa-miR-8485, hsa-miR-875-3p, hsa-miR-876-5p, hsa-miR-877-3p, hsa-miR-887-5p, hsa-miR-888-3p, hsa-miR-890, hsa-miR-891a-3p, hsa-miR-891b, hsa-miR-892a,
hsa-miR-892c-5p, hsa-miR-9-5p, hsa-miR-920, hsa-miR-92a-3p, hsa-miR-92b-3p, hsa-miR-93-5p, hsa-miR-934, hsa-miR-935, hsa-miR-939-3p, hsa-miR-939-5p, hsa-miR-940, hsa-miR-942-3p, hsa-miR-943, hsa-miR-9500, hsa-miR-96-5p, hsa-miR-98-5p
